# protein serine kinase activity

Organism: Arabidopsis thaliana
Source: Gene Ontology annotations
Aspect: molecular function
Evidence codes: EXP inferred from experiment; IDA direct assay; IEA electronic annotation; ISS sequence or structural similarity

Catalysis of the reactions: ATP + protein serine = ADP + protein serine phosphate.

Genes annotated directly (78):
- ACDO1 (Protein kinase superfamily protein): enables, EXP PMID:24267661; IEA
- ADK1: enables, EXP PMID:7527390; IEA
- AGC1.5 (AGC kinase 1.5): enables, EXP PMID:16973627; IEA
- AGC1.7 (AGC kinase 1.7): enables, EXP PMID:16973627; IEA
- AGC2-1 (AGC (cAMP-dependent, cGMP-dependent and protein kinase C) kinase family protein): enables, EXP PMID:14749726; EXP PMID:21276203; IEA
- ARCK1 (Protein kinase superfamily protein): enables, EXP PMID:22225700; IEA
- AT1G16670 (Protein kinase superfamily protein): enables, EXP PMID:28344081; IEA
- AT1G70740 (Protein kinase superfamily protein): enables, ISS
- AT1G79600 (Protein kinase superfamily protein): enables, EXP PMID:23632854; IEA
- AT2G24360 (Protein kinase superfamily protein): enables, EXP PMID:16429265; IEA
- AT2G43850 (Integrin-linked protein kinase family): enables, EXP PMID:27208244; IEA
- AT3G01490 (Protein kinase superfamily protein): enables, EXP PMID:29101334; IEA
- AT3G09830 (Protein kinase superfamily protein): enables, EXP PMID:25711411; IEA
- AT3G28690 (Protein kinase superfamily protein): enables, ISS
- AT3G45410 (Concanavalin A-like lectin protein kinase family protein): enables, EXP PMID:15067507; IEA
- AT4G18950 (Integrin-linked protein kinase family): enables, ISS
- AT4G32250 (Protein kinase superfamily protein): enables, EXP PMID:28283569
- AT5G10020 (Leucine-rich receptor-like protein kinase family protein): enables, IDA PMID:31147492; IEA
- AT5G15080 (Protein kinase superfamily protein): enables, EXP PMID:31922267; IEA
- AT5G18610 (Protein kinase superfamily protein): enables, EXP PMID:27679653; IEA
- AT5G25440 (Protein kinase superfamily protein): enables, EXP PMID:30947022
- AT5G35580 (Protein kinase superfamily protein): enables, EXP PMID:26432875; IEA
- AT5G49760 (Leucine-rich repeat protein kinase family protein): enables, EXP PMID:32076270
- AT5G50000 (Protein kinase superfamily protein): enables, EXP PMID:29101334; IEA
- BIK1 (botrytis-induced kinase1): enables, EXP PMID:24104392; EXP PMID:32846426; IEA
- BIN2 (Protein kinase superfamily protein): enables, EXP PMID:11847343; EXP PMID:12428015; EXP PMID:22466366; IEA
- BRL2 (BRI1-like 2): enables, EXP PMID:12417696; EXP PMID:19000166; IEA
- BSK1 (BR-signaling kinase 1): enables, EXP PMID:23532072; IEA
- CDC2 (cell division control 2): enables, EXP PMID:15863515; EXP PMID:16856985; IEA
- CDG1 (Protein kinase superfamily protein): enables, EXP PMID:21855796; IEA
- CDL1 (Protein kinase superfamily protein): enables, EXP PMID:21855796; IEA
- CKA1 (casein kinase alpha 1): enables, EXP PMID:7696877; IEA
- ckl3 (casein kinase I-like 3): enables, EXP PMID:23897926; IEA
- ckl4 (casein kinase I-like 4): enables, EXP PMID:23897926; IEA
- CKL6 (casein kinase I-like 6): enables, EXP PMID:16126836; IEA
- CPK28 (calcium-dependent protein kinase 28): enables, EXP PMID:25525792; IEA
- CR4 (crinkly4): enables, EXP PMID:12900442; EXP PMID:15549374; IEA
- CRK36 (cysteine-rich RLK (RECEPTOR-like protein kinase) 36): enables, EXP PMID:22225700; IEA
- CRLK1 (Protein kinase superfamily protein): enables, EXP PMID:20026608; IEA
- D6PK (D6 protein kinase): enables, EXP PMID:19168677; IEA
- EFR (EF-TU receptor): enables, EXP PMID:18158241; EXP PMID:29649442; IEA
- GHR1 (Leucine-rich receptor-like protein kinase family protein): enables, EXP PMID:22730405; IEA
- GSK1 (GSK3/SHAGGY-like protein kinase 1): enables, EXP PMID:23496207; IEA
- HLECRK (lectin-receptor kinase): enables, EXP PMID:8637009; IEA
- HT1 (Protein kinase superfamily protein): enables, EXP PMID:16518390; EXP PMID:27694184; EXP PMID:27923039; EXP PMID:29101334; 1 more
- KIN10 (SNF1 kinase homolog 10): enables, EXP PMID:10220464; EXP PMID:17671505; IEA
- KIN11 (SNF1 kinase homolog 11): enables, EXP PMID:10220464; EXP PMID:17671505; IEA
- MAPKKK18 (mitogen-activated protein kinase kinase kinase 18): enables, EXP PMID:25680457; EXP PMID:26443375; IEA
- MAPKKK20 (mitogen-activated protein kinase kinase kinase 20): enables, EXP PMID:27913741; EXP PMID:28848569; IEA
- MAPKKK5 (mitogen-activated protein kinase kinase kinase 5): enables, EXP PMID:27679653; IEA
- MEE62 (Leucine-rich repeat protein kinase family protein): enables, EXP PMID:14720124; IEA
- MEKK1 (MAPK/ERK kinase kinase 1): enables, EXP PMID:23857079; IEA
- MKK2 (MAP kinase kinase 2): enables, EXP PMID:15225555; IEA
- MKK5 (MAP kinase kinase 5): enables, EXP PMID:11875555; IEA
- MPK12 (mitogen-activated protein kinase 12): enables, EXP PMID:19000167; EXP PMID:27923039; IEA
- MPK3 (mitogen-activated protein kinase 3): enables, EXP PMID:12220631; EXP PMID:15500467; EXP PMID:21276203; IEA
- MPK4 (MAP kinase 4): enables, EXP PMID:10036776; EXP PMID:10759527; IEA
- MPK6 (MAP kinase 6): enables, EXP PMID:10713056; EXP PMID:10717008; EXP PMID:11123804; EXP PMID:11500556; 7 more
- NIK1 (NSP-interacting kinase 1): enables, EXP PMID:15489295; EXP PMID:19492062; IEA
- NIK2 (NSP-interacting kinase 2): enables, EXP PMID:15489295; IEA
- OST1 (Protein kinase superfamily protein): enables, EXP PMID:12468729; EXP PMID:12514244; EXP PMID:19955427; EXP PMID:26943172; 2 more
- PBS1 (Protein kinase superfamily protein): enables, EXP PMID:11359614; IEA
- PHOT1 (phototropin 1): enables, EXP PMID:16777956; EXP PMID:20031924; EXP PMID:23811955; EXP PMID:29101334; 1 more
- PHOT2 (phototropin 2): enables, EXP PMID:23811955; IEA
- PR5K (PR5-like receptor kinase): enables, EXP PMID:8637920; IEA
- PSKR1 (phytosulfokin receptor 1): enables, EXP PMID:21504901; IEA
- RSH3: enables, EXP PMID:16973627; IEA
- SD1-29 (S-domain-1 29): enables, EXP PMID:31922267; IEA
- SERK4 (somatic embryogenesis receptor-like kinase 4): enables, EXP PMID:19105183; EXP PMID:19124768; IEA
- SIK1 (Protein kinase superfamily protein): enables, EXP PMID:30212650
- STY17 (ACT-like protein tyrosine kinase family protein): enables, EXP PMID:17090544; IEA
- STY46 (ACT-like protein tyrosine kinase family protein): enables, EXP PMID:17090544; IEA
- STY8 (ACT-like protein tyrosine kinase family protein): enables, EXP PMID:17090544; IEA
- TMK1 (transmembrane kinase 1): enables, EXP PMID:1332795; EXP PMID:8224199; IEA
- UCN (Protein kinase superfamily protein): enables, EXP PMID:22927420; IEA
- VIK (VH1-interacting kinase): enables, EXP PMID:19000166; EXP PMID:21838775
- YAK1 (YAK1-like protein 1): enables, EXP PMID:26452715; IEA
- YDA (Protein kinase superfamily protein): enables, EXP PMID:22307275; IEA

Genes annotated directly: enables, IEA (580):
CRK22, AT2G01820, AT1G72540, AT3G14840, AT3G46340, AT4G02410, AT5G57670, AT3G19100, AT5G59270, AT1G56140, AT2G43700, CRK15, CRCK3, AT5G09890, AT2G30940, AT5G48940, AT3G07070, AT5G56460, PERK6, AT2G19410, AT4G11845, CIPK13, AT2G19210, CES101, PPCK1,
AT1G16260, AT1G80640, CIPK25, AT1G49580, CRK27, CDKC2, CPK26, AT4G04960, AT5G63370, AT5G60280, AT1G11340, CRK25, CRK37, STN7, CRK14, AT1G56130, CRK8, AT4G31170, MRLK, AT1G61420, CRK4, AT3G45390, AT5G55830, AT1G67000, CPK17,
PK1B, EMS1, RKF2, SNRK2.2, CDKB1;1, AT3G55550, CRK42, BSK7, AT3G53380, MPK1, AT2G28990, AT1G66880, AT5G38210, AT5G59680, NAK, AT1G51810, VPS15, CPK4, MPK18, AT1G11050, SNRK2.9, AT5G60310, PRK2A, WNK10, CTR1,
CIPK3, AT4G28650, AT3G46760, AT5G61550, AT2G04300, CRK10, AT5G49770, RK2, ATSK12, PID, CIPK21, AT1G49730, PERK9, CRK41, CRK18, SK 11, CRK12, RLK1, AT4G13190, AT4G31110, CRK16, D6PKL2, CRK13, AT1G48490, WAG2,
PPK1, CPK33, CCR4, CRK28, PERK13, AT1G53420, AT1G61500, AUR1, PRK4, LYK4, ER, AT1G61460, AT3G24790, WAKL1, AT3G57740, AT1G29720, CPK32, AT5G59670, AT1G69790, CIPK12, SNRK2.3, RHS16, CPK30, CDKC;1, FER,
ARSK1, ckl7, AT1G12460, BRL1, RK3, PERK4, MPK10, AT2G23450, AT5G20050, AT1G25390, AT2G07180, AT1G61370, PBL1, AT3G51990, CPK6, NEK3, AT4G25390, AT2G16250, GRIK1, AT1G69910, HAE, AT5G51270, MPK16, AT3G49370, AT1G18390,
AT5G35370, AT5G63710, SK13, CPK15, CIPK17, AT1G78530, SNRK2.4, PERK11, RKF3, MEK1, GPK1, AT2G28590, RBK1, AT1G66930, WAKL2, AT5G48740, CPK14, AT1G24650, BSK3, MHK, AT1G35710, ckl12, SD1-13, AT5G37450, AT1G07550,
MPK20, AT1G67520, CIPK2, RBK2, AT3G59750, AT3G56760, AT4G11900, SD2-5, AT3G53840, SIP4, AT2G23070, AT5G65600, AT1G05700, SERK5, RIPK, CPK13, AT5G38260, MKK3, AT2G24130, AUR3, PID2, CPK20, MPK14, CRK, AT4G31250,
AT2G45590, WAKL6, AT1G17910, CIPK15, CKL2, ASG5, CRK40, RFO1, CDKB1;2, CRK32, AT3G08870, AT2G19230, HSL2, AT3G53590, PK1, CRK31, NCRK, GSO1, CIPK4, CRK19, AT1G53440, AP4.3A, CRK7, MPK2, CCR1,
AT4G25160, CIPK5, AT4G14480, RLK, CRK3, CRK1, FC1, LECRKA4.1, AT5G38240, ERL1, ALE2, AT4G17660, CDKB2;1, WNK7, IRE, WAK4, CDKE;1, NEK1, RKF1, GSO2, AT1G51890, CDPK9, MRH1, RK1, BSK9,
BSK8, CRK38, CPK18, MPK19, PXY, NP2, EDR1, Haspin, CDKD1;3, AT4G29050, ANX2, CST, AT5G65240, AT5G02070, AT1G61490, CKL13, AT3G22750, AT3G17410, AT1G61440, MPK7, MKK8, BSK2, AT1G06840, PTI1-4, APK2B,
KIPK, PERK12, RPK1, WNK4, NEK4, AT1G63430, BRL3, NEK6, AT1G34300, AT3G57730, AT3G47580, RHS6, AT3G47090, AT4G37250, WNK8, AT2G17170, AT3G10540, AT5G01020, AT1G66910, ckl5, CPK22, AUR2, PRK3, AT5G45840, AT3G45420,
AT3G20530, PERK15, AT2G36350, AT1G61400, CDPK6, AT5G16900, AT1G61480, KEG, AT1G28390, AT1G34110, BSK11, SnRK1.3, AT2G20635, CPK34, CDKD1;1, CIPK1, AT2G17160, MPK11, CPK16, AT4G10390, B120, SNC4, AT3G21340, BSK10, CRK5,
WAK1, SNRK2.7, SK42, AT1G08590, CDKB2;2, CDPK2, CIPK9, ATMPK8, SNRK2.1, CPK19, AT4G08850, AT1G07560, CRK6, WAK2, AT4G36180, AT4G20450, BRI1, MPK9, AT1G61610, CRK39, CRK30, AT2G45910, AT1G70110, AT1G53430, CRCK1,
PSKR2, ANX1, CDPK1, AT1G66920, PERK2, AT1G17230, FU, WNK2, CPK24, LECRKA4.2, AT4G27300, AT5G24080, WAG1, AT5G03320, AT2G24230, CPK21, CIPK22, CPK23, AME3, CPK29, PDK1, CRK23, SK41, AT4G26540, Kin3,
AT5G59260, CRK11, CCR3, ERL2, AT3G23750, NP1, WNK6, AT1G51820, MPK17, ATMPK13, AT3G25490, CRK2, SK32, MKK9, STN8, PEPR1, ATPK7, PERK5, CIPK19, AT1G70130, SNRK2-8, AT4G28350, MPK15, MKK10, ATM,
CRK26, PERK1, CIPK8, IKU2, SIP1, AT5G06740, AT3G17850, AT1G69990, S6K2, CPK7, WAKL5, CRK24, AT2G27060, GRIK2, AT5G38250, AT1G11410, AT2G43690, SKdZeta, AT5G61560, AT1G67720, AT1G73660, CDPK19, AT2G40860, AT5G23170, PRK1,
AT3G56370, AT3G47570, CPK9, FC2, AT2G14440, CAK1AT, EMB1290, BSK6, CPK27, PERK10, AT1G80870, NEK2, AT1G61590, AT3G45430, AT5G10290, WNK9, AT4G02420, AT3G57770, AT5G10530, BAK1, CRK33, FLS2, CRK29, IRE1-1, AT2G14510,
BSK4, SIP3, AT1G07870, AT5G18500, AT1G61430, CIPK18, AT3G59740, CPK1, AT3G53810, MKK6, LRR XI-23, ckl10, RPK2, CIPK23, AT3G47110, NEK5, CIPK20, BSK5, AT3G45330, AT5G24430, PSY1R, AT1G15530, SNRK2.10, WAKL4, CKI1,
AT4G34500, D6PKL1, AT4G03230, AT5G60270, SERK2, Nek7, MEE39, AT1G11280, AT1G68400, NP3, RLK4, MKK7, AT5G66790, AT1G61360, WAKL3, CPK31, AT4G27290, ATMRK1, AT5G03140, AT1G11330, AT1G69730, PEPR2, CPK5, AT1G61390, AT4G31100,
CIPK16, PEPKR2, AT2G42960, AT2G33170, AT1G07650, PRK5, AT1G01540, PERK8, WAK3, WAK5, AT2G28960, PERK7, WNK5, AT2G02780, AT1G24030, CAK4, IRE1A, AT1G76370, LECRKA4.3, ckl8, CRK21, AT1G33260, AT3G24240, AT1G14390, MKK4,
CRK20, LecRK-I.9, SR1, CK1, PERK14, AT5G47070, AT1G11303, APK1A, CPK2, CKA2, AT1G11300, AT5G63930, WAKL10, SOBIR1, SOS2, WNK3, WNK1, AT1G61550, CIPK26, IMK2, AT1G45160, CPK25, FEI1, PERK3, AT5G60320,
AT2G41890, AT4G14780, AT3G61160, CERK1, TSL, CCR2, APK2A, AT2G01210, AT3G45440, CRLK2, AT5G55560, AT1G74360, AT1G19390, AT2G19130, AT5G59650, PPCK2, AT1G54610, ATR, AT1G26970, CKA3, HSL1, FEI2, SERK1, AT5G42120, CIPK7,
SNRK2.5, CRCK2, AT1G51860, MPK5, AT3G59730

Genes annotated directly: enables, ISS; IEA (23):
- AT2G23950 (Leucine-rich repeat protein kinase family protein)
- AT3G01300 (Protein kinase superfamily protein)
- AT3G07700 (Protein kinase superfamily protein)
- AT4G00960 (Protein kinase superfamily protein)
- AT4G28670 (cysteine-rich RECEPTOR-like kinase, putative (DUF26))
- AT5G45780 (Leucine-rich repeat protein kinase family protein)
- ATH13 (ABC2 homolog 13)
- BAM1
- BAM2
- BAM3 (Leucine-rich receptor-like protein kinase family protein)
- CLV1 (Leucine-rich receptor-like protein kinase family protein)
- CRK34 (cysteine-rich RLK (RECEPTOR-like protein kinase) 34)
- GCN2 (protein kinase family protein)
- MAP3KA (mitogen-activated protein kinase kinase kinase 3)
- MAPKKK17 (mitogen-activated protein kinase kinase kinase 17)
- MAPKKK6 (mitogen-activated protein kinase kinase kinase 6)
- MAPKKK7 (mitogen-activated protein kinase kinase kinase 7)
- MAPKKK9 (mitogen-activated protein kinase kinase kinase 9)
- MEKK3 (MAPK/ERK kinase kinase 3)
- NIK3 (NSP-interacting kinase 3)
- SARK (Leucine-rich repeat protein kinase family protein)
- TOR (target of rapamycin)
- UCNL (AGC (cAMP-dependent, cGMP-dependent and protein kinase C) kinase family protein)

Identifier: GO:0106310
Synonyms: protein-serine kinase activity
Parent terms: is a protein kinase activity
